Factor: EBF1 (EBF transcription factor 1) (part 3 of 5)
Species: Homo sapiens
Database: GTRD 20.06
Method: at least one ChIP-seq meta-cluster of the factor in the promoter, -1000 to +100 bp from the transcription start site

Bound genes, continued:
ENSG00000269054 ENSG00000269139 ENSG00000269145 ENSG00000269181 ENSG00000269188 ENSG00000269243 ENSG00000269303 ENSG00000269307 ENSG00000269321 ENSG00000269388 ENSG00000269403 ENSG00000269514 ENSG00000269533 ENSG00000269547 ENSG00000269737 ENSG00000269749 ENSG00000269755 ENSG00000269859 ENSG00000269896 ENSG00000269945 ENSG00000269954 ENSG00000269961 ENSG00000270149 ENSG00000270177 ENSG00000270269
ENSG00000270299 ENSG00000270419 ENSG00000270427 ENSG00000270435 ENSG00000270587 ENSG00000270604 ENSG00000270605 ENSG00000270607 ENSG00000270689 ENSG00000270708 ENSG00000270748 ENSG00000270761 ENSG00000270775 ENSG00000270780 ENSG00000270876 ENSG00000271002 ENSG00000271022 ENSG00000271040 ENSG00000271099 ENSG00000271119 ENSG00000271192 ENSG00000271200 ENSG00000271361 ENSG00000271385 ENSG00000271402
ENSG00000271418 ENSG00000271443 ENSG00000271538 ENSG00000271560 ENSG00000271569 ENSG00000271576 ENSG00000271680 ENSG00000271698 ENSG00000271727 ENSG00000271853 ENSG00000271855 ENSG00000271857 ENSG00000271880 ENSG00000271888 ENSG00000271918 ENSG00000271938 ENSG00000271949 ENSG00000271991 ENSG00000272057 ENSG00000272086 ENSG00000272104 ENSG00000272146 ENSG00000272172 ENSG00000272192 ENSG00000272195
ENSG00000272205 ENSG00000272259 ENSG00000272273 ENSG00000272277 ENSG00000272384 ENSG00000272410 ENSG00000272476 ENSG00000272524 ENSG00000272525 ENSG00000272556 ENSG00000272639 ENSG00000272645 ENSG00000272647 ENSG00000272657 ENSG00000272662 ENSG00000272663 ENSG00000272679 ENSG00000272694 ENSG00000272710 ENSG00000272721 ENSG00000272724 ENSG00000272734 ENSG00000272741 ENSG00000272752 ENSG00000272772
ENSG00000272789 ENSG00000272800 ENSG00000272834 ENSG00000272853 ENSG00000272865 ENSG00000272869 ENSG00000272896 ENSG00000272916 ENSG00000272917 ENSG00000272921 ENSG00000272933 ENSG00000272967 ENSG00000272969 ENSG00000272980 ENSG00000273004 ENSG00000273025 ENSG00000273047 ENSG00000273084 ENSG00000273154 ENSG00000273155 ENSG00000273179 ENSG00000273184 ENSG00000273189 ENSG00000273217 ENSG00000273249
ENSG00000273252 ENSG00000273269 ENSG00000273270 ENSG00000273272 ENSG00000273299 ENSG00000273331 ENSG00000273340 ENSG00000273341 ENSG00000273345 ENSG00000273432 ENSG00000273472 ENSG00000273623 ENSG00000273654 ENSG00000273674 ENSG00000273712 ENSG00000273724 ENSG00000273784 ENSG00000273812 ENSG00000273860 ENSG00000274075 ENSG00000274086 ENSG00000274322 ENSG00000274414 ENSG00000274430 ENSG00000274547
ENSG00000274562 ENSG00000274605 ENSG00000274748 ENSG00000274760 ENSG00000274798 ENSG00000274823 ENSG00000274874 ENSG00000274922 ENSG00000275033 ENSG00000275103 ENSG00000275198 ENSG00000275254 ENSG00000275294 ENSG00000275372 ENSG00000275406 ENSG00000275448 ENSG00000275468 ENSG00000275527 ENSG00000275613 ENSG00000275625 ENSG00000275630 ENSG00000275645 ENSG00000275674 ENSG00000275693 ENSG00000275801
ENSG00000275834 ENSG00000275942 ENSG00000275981 ENSG00000276089 ENSG00000276100 ENSG00000276116 ENSG00000276185 ENSG00000276208 ENSG00000276210 ENSG00000276302 ENSG00000276427 ENSG00000276528 ENSG00000276706 ENSG00000276718 ENSG00000276784 ENSG00000276958 ENSG00000276991 ENSG00000277108 ENSG00000277142 ENSG00000277496 ENSG00000277572 ENSG00000277602 ENSG00000277611 ENSG00000277715 ENSG00000277718
ENSG00000277752 ENSG00000277782 ENSG00000277828 ENSG00000277830 ENSG00000277916 ENSG00000278013 ENSG00000278041 ENSG00000278050 ENSG00000278144 ENSG00000278200 ENSG00000278324 ENSG00000278643 ENSG00000278773 ENSG00000278813 ENSG00000278861 ENSG00000278863 ENSG00000278896 ENSG00000278918 ENSG00000278928 ENSG00000278934 ENSG00000278941 ENSG00000278952 ENSG00000278966 ENSG00000278977 ENSG00000278982
ENSG00000278986 ENSG00000279023 ENSG00000279029 ENSG00000279032 ENSG00000279048 ENSG00000279071 ENSG00000279074 ENSG00000279119 ENSG00000279128 ENSG00000279137 ENSG00000279140 ENSG00000279152 ENSG00000279155 ENSG00000279157 ENSG00000279161 ENSG00000279164 ENSG00000279176 ENSG00000279198 ENSG00000279212 ENSG00000279250 ENSG00000279257 ENSG00000279259 ENSG00000279276 ENSG00000279283 ENSG00000279300
ENSG00000279306 ENSG00000279329 ENSG00000279333 ENSG00000279334 ENSG00000279362 ENSG00000279363 ENSG00000279368 ENSG00000279369 ENSG00000279372 ENSG00000279396 ENSG00000279407 ENSG00000279412 ENSG00000279422 ENSG00000279430 ENSG00000279431 ENSG00000279443 ENSG00000279446 ENSG00000279455 ENSG00000279473 ENSG00000279491 ENSG00000279572 ENSG00000279581 ENSG00000279584 ENSG00000279591 ENSG00000279599
ENSG00000279601 ENSG00000279605 ENSG00000279610 ENSG00000279613 ENSG00000279619 ENSG00000279620 ENSG00000279631 ENSG00000279684 ENSG00000279689 ENSG00000279692 ENSG00000279698 ENSG00000279708 ENSG00000279716 ENSG00000279721 ENSG00000279748 ENSG00000279753 ENSG00000279775 ENSG00000279781 ENSG00000279791 ENSG00000279792 ENSG00000279796 ENSG00000279799 ENSG00000279803 ENSG00000279821 ENSG00000279840
ENSG00000279842 ENSG00000279861 ENSG00000279865 ENSG00000279879 ENSG00000279881 ENSG00000279886 ENSG00000279901 ENSG00000279907 ENSG00000279956 ENSG00000279986 ENSG00000279988 ENSG00000279992 ENSG00000280014 ENSG00000280068 ENSG00000280122 ENSG00000280129 ENSG00000280131 ENSG00000280132 ENSG00000280152 ENSG00000280155 ENSG00000280161 ENSG00000280166 ENSG00000280167 ENSG00000280177 ENSG00000280194
ENSG00000280211 ENSG00000280212 ENSG00000280221 ENSG00000280252 ENSG00000280261 ENSG00000280303 ENSG00000280304 ENSG00000280311 ENSG00000280331 ENSG00000280367 ENSG00000280401 ENSG00000280417 ENSG00000280554 ENSG00000280603 ENSG00000280607 ENSG00000280671 ENSG00000280734 ENSG00000280852 ENSG00000280890 ENSG00000280893 ENSG00000280968 ENSG00000280987 ENSG00000281010 ENSG00000281039 ENSG00000281126
ENSG00000281267 ENSG00000281348 ENSG00000281501 ENSG00000281641 ENSG00000281741 ENSG00000281769 ENSG00000281808 ENSG00000281873 ENSG00000281938 ENSG00000282199 ENSG00000282278 ENSG00000282381 ENSG00000282527 ENSG00000282682 ENSG00000282836 ENSG00000282840 ENSG00000282897 ENSG00000282907 ENSG00000282996 ENSG00000283138 ENSG00000283208 ENSG00000283224 ENSG00000283233 ENSG00000283265 ENSG00000283299
ENSG00000283310 ENSG00000283321 ENSG00000283332 ENSG00000283339 ENSG00000283430 ENSG00000283511 ENSG00000283515 ENSG00000283563 ENSG00000283580 ENSG00000283590 ENSG00000283627 ENSG00000283679 ENTPD1-AS1 ENTPD2 ENTPD5 ENTPD6 ENTPD7 ENTR1 ENTREP3 ENY2 EOGT EOLA1 EOLA1-DT EP300 EP300-AS1
EP400 EP400P1 EPAS1 EPB41 EPB41L1 EPB41L2 EPB41L4B EPB41L5 EPB42 EPC1 EPC1-AS1 EPC2 EPCAM EPDR1 EPHA2 EPHA3 EPHA4 EPHA7 EPHB1 EPHB3 EPHB4 EPHB6 EPHX2 EPM2A EPM2A-DT
EPM2AIP1 EPN1 EPN2-AS1 EPN3 EPOR EPPK1 EPRS1 EPS15-AS1 EPS15L1 EPS8 EPS8L1 EPS8L2 EPS8L3 ERAL1 ERAP1 ERAP2 ERBB2 ERBIN ERC1 ERC2 ERCC1 ERCC2 ERCC5 ERCC6 ERCC6L2
ERCC6L2-AS1 ERCC8 EREG ERF ERGIC1 ERGIC3 ERH ERI1 ERI2 ERICH1 ERICH3 ERICH6 ERICH6-AS1 ERLEC1 ERLIN1 ERLIN2 ERLN ERMAP ERMARD ERMN ERMP1 ERN1 ERP29 ERP44 ERVH48-1
ERVK3-1 ESAM ESAM-AS1 ESCO1 ESCO2 ESF1 ESPL1 ESPN ESPNL ESR1 ESR2 ESYT1 ESYT2 ETF1 ETFA ETFDH ETFRF1 ETV2 ETV3 ETV4 ETV5 ETV6 ETV7 EVA1A-AS EVA1C
EVI5 EVI5L EVL EVPLL EWSAT1 EWSR1 EXD1 EXD2 EXD3 EXO1 EXOC1 EXOC2 EXOC3 EXOC4 EXOC5 EXOC6 EXOC6B EXOC7 EXOC8 EXOG EXOSC1 EXOSC10 EXOSC3 EXOSC4 EXOSC5
EXOSC8 EXOSC8P1 EXOSC9 EXTL1 EXTL2 EXTL3 EXTL3-AS1 EYA2 EZH2 EZR F12 F13A1 F2RL3 F5 F7 F8 FA2H FAABTP FAAH2 FAAP100 FAAP20 FABP3 FABP5 FABP5P3 FABP5P5
FABP6 FADD FADS1 FADS2 FADS3 FAF1-AS1 FAHD2A FAHD2B FAIM FAIM2 FALEC FAM107B FAM110A FAM111A FAM111A-DT FAM111B FAM114A1 FAM114A2 FAM117A FAM117B FAM120A FAM120AOS FAM120B FAM120C FAM131B-AS2
FAM131C FAM133A FAM133B FAM135A FAM135A-AS1 FAM135B FAM13A FAM13C FAM149B1 FAM149DP FAM151B FAM151B-DT FAM156A FAM161A FAM161B FAM162A FAM167A FAM167A-AS1 FAM167B FAM168A FAM169BP FAM171A1 FAM171B FAM174A FAM174A-DT
FAM174B FAM174C FAM181A-AS1 FAM185A FAM187B2P FAM193B FAM199X FAM204A FAM20B FAM215A FAM216A FAM216B FAM217B FAM218A FAM219B FAM21EP FAM220A FAM221A FAM222B FAM227A FAM227B FAM228B FAM229A FAM234A FAM240C
FAM241A FAM24B FAM32A FAM3C FAM43A FAM47E FAM47E-STBD1 FAM50B FAM53A FAM53B-AS1 FAM66B FAM66C FAM76A FAM76B FAM78B FAM81A FAM86B3P FAM86C2P FAM86DP FAM86EP FAM86FP FAM86HP FAM86LP FAM88B FAM8A1
FAM91A1 FAM9B FAN1 FANCA FANCB FANCD2 FANCG FANCL FANK1 FAR1 FAR2P2 FARP1 FARP2 FARS2 FARSB FAS FASN FASTK FASTKD1 FASTKD3 FASTKD4 FASTKD5 FAT2 FAU FBF1
FBH1 FBLN1 FBLN7 FBN1 FBN1-DT FBP1 FBRS FBRSL1 FBXL12 FBXL13 FBXL14 FBXL16 FBXL17 FBXL19 FBXL19-AS1 FBXL2 FBXL22 FBXL4 FBXL5 FBXL6 FBXL7 FBXL8 FBXO10 FBXO15 FBXO16
FBXO17 FBXO2 FBXO22 FBXO24 FBXO25 FBXO27 FBXO3 FBXO30 FBXO31 FBXO33 FBXO34 FBXO34-AS1 FBXO36 FBXO38 FBXO4 FBXO41 FBXO42 FBXO43 FBXO44 FBXO45 FBXO46 FBXO48 FBXO5 FBXO6 FBXO7
FBXO9 FBXW11 FBXW2 FBXW5 FBXW7 FBXW8 FBXW9 FCAMR FCER2 FCF1 FCGR2A FCGR2B FCGRT FCHO1 FCHSD2 FCMR FCN1 FCN3 FCRL2 FCRL6 FCRLA FCRLB FCSK FDFT1 FDPS
FDPSP9 FDX1 FDX2 FDXR FECH FEM1B FEN1 FER FER1L4 FERMT1 FERMT2 FERMT3 FERRY3 FES FFAR2 FGD2 FGD3 FGD4 FGD5-AS1 FGD6 FGF1 FGF12-AS2 FGF18 FGF19 FGF2
FGF8 FGF9 FGFBP2 FGFR1 FGFR1OP2 FGFR3 FGFR3P6 FGFR4 FGFRL1 FGGY FGR FHAD1 FHAD1-AS1 FHIP1B FHIP2A FHIP2B FHIT FHL1 FHL1P1 FHL2 FHOD1 FHOD3 FIBCD1 FIBP FICD
FIG4 FIGNL1 FIP1L1 FIS1 FITM2 FJX1 FKBP10 FKBP11 FKBP14 FKBP15 FKBP1A FKBP2 FKBP4 FKBP5 FKBP7 FKBP8 FKBPL FKRP FKTN FKTN-AS1 FLACC1 FLAD1 FLCN FLI1 FLII
FLJ30679 FLJ33534 FLJ38576 FLNA FLNB FLNC FLNC-AS1 FLOT1 FLOT2 FLT1 FLT3 FLT3LG FLVCR1 FLVCR1-DT FLVCR2 FLYWCH1 FLYWCH2 FMC1 FMC1-LUC7L2 FMN1 FMNL1 FMNL2 FMNL3 FMO1 FMO2
FMO6P FMR1 FMR1-AS1 FNBP4 FNDC1 FNDC1-AS1 FNDC11 FNDC3A FNDC3B FNDC5 FNIP1 FNTA FNTB FOCAD FOCAD-AS1 FOLR1 FOS FOSL2 FOXA3 FOXD1 FOXD3-AS1 FOXJ1 FOXJ2 FOXJ3 FOXK1
FOXK2 FOXL1 FOXM1 FOXN2 FOXN3 FOXN3-AS1 FOXO1 FOXO4 FOXP1 FOXP4 FOXP4-AS1 FPGS FPGT FPGT-TNNI3K FPR1 FPR2 FRA10AC1 FRAT1 FRAT2 FRG1 FRG1-DT FRG1CP FRG1HP FRMD4A FRMD4B
FRMD5 FRMD6 FRMD6-AS1 FRMD8 FRMPD1 FRMPD4 FRRS1 FRS2 FRS3 FRYL FSAF1 FSCN1 FSCN3 FSD1 FSD2 FSIP1 FST FSTL3 FSTL4 FTCD FTH1 FTHL17 FTO FTSJ1 FTSJ3
FUBP1 FUBP3 FUCA1 FUNDC2 FUOM FURIN FUS FUT3 FUT4 FUT6 FUT8 FUZ FXN FXR1 FXR2 FXYD1 FXYD2 FXYD5 FXYD6 FYCO1 FYN FYRD1 FYTTD1 FZD1 FZD5
FZD6 FZD7 FZD9 FZR1 G2E3 G3BP1 G3BP2 G6PD GAA GAB1 GAB2 GAB3 GABARAP GABARAPL1 GABARAPL2 GABBR2 GABPB2 GABRA6 GABRB2 GABRR1 GAD1 GADD45A GADD45B GADD45GIP1 GADL1
GAK GAL3ST4 GALC GALE GALK1 GALK2 GALM GALNS GALNT1 GALNT10 GALNT12 GALNT14 GALNT18 GALNT2 GALNT3 GALNT5 GALNT6 GALNT7-DT GALNT8 GALNTL5 GALR3 GALT GAMT GAN GANC
GAPDH GAPDHP49 GAPVD1 GAREM2 GARIN5A GARNL3 GARRE1 GART GAS2 GAS2L1 GAS5 GAS6 GAS7 GATA3 GATA3-AS1 GATA4 GATAD2A GATAD2B GATB GATC GATD1 GATD1-DT GATM GBA1 GBA1LP
GBA2 GBGT1 GBP1 GBP6 GCA GCAT GCC2 GCFC2 GCGR GCH1 GCHFR GCLC GCLM GCN1 GCNT1 GCNT2 GCSAM GCSH GDA GDAP1 GDAP2 GDE1 GDF15 GDF5 GDF7
GDF9 GDI2 GDNF GDPD5 GDPGP1 GEM GEMIN2 GEMIN4 GEMIN6 GEMIN7 GEMIN8 GEN1 GET1 GET3 GET4 GFAP GFER GFI1 GFI1B GFM1 GFM2 GFOD1 GFOD2 GFPT1 GFUS
GFY GGA1 GGA3 GGACT GGCTP1 GGCX GGH GGNBP2 GGPS1 GGT1 GGT7 GH1 GH2 GHDC GHRHR GHRL GHRLOS GID8 GIGYF1 GIGYF2 GIHCG GIMAP2 GIMAP6 GIMAP8 GIN1
GINM1 GINS1 GINS2 GINS3 GINS4 GIPC1 GIPC2 GIPR GIRGL GIT1 GIT2 GJA3 GJA4 GJB3 GJC1 GK GKAP1 GLA GLB1 GLB1L GLB1L2 GLB1L3 GLCCI1 GLDC GLI1
GLI3 GLIPR1L1 GLIPR1L2 GLIPR2 GLIS1 GLIS2 GLIS2-AS1 GLIS3 GLMN GLMP GLO1 GLOD4 GLOD5 GLP2R GLRA1 GLRX GLRX3 GLRX3P1 GLRX5 GLS GLS2 GLT1D1 GLT8D1 GLT8D2 GLTC1
GLTP GLTPD2 GLUD1 GLUD1P2 GLUD1P3 GLUL GLYCTK GLYR1 GM2A GMCL1 GMDS-DT GMFB GMFG GMIP GMNN GMPPA GMPR GMPR2 GMPS GNA11 GNA12 GNA13 GNA14-AS1 GNA15 GNA15-DT
GNAI2 GNAI3 GNAL GNAS GNAS-AS1 GNAT1 GNAT2 GNAZ GNB1 GNB1-DT GNB1L GNB2 GNB4 GNB5 GNE GNG10 GNG13 GNG2 GNG3 GNG5 GNGT2 GNL1 GNL3 GNLY GNPAT
GNPDA1 GNPDA2 GNPNAT1 GNPTAB GNPTG GNS GOLGA1 GOLGA2 GOLGA7 GOLGA8B GOLGA8M GOLIM4 GOLM1 GOLM2 GOLT1A GON4L GON7 GOPC GORAB GORAB-AS1 GORASP1 GOSR2 GOT1 GOT1-DT GOT2
GP1BA GP9 GPAA1 GPALPP1 GPAM GPANK1 GPAT3 GPATCH11 GPATCH3 GPATCH4 GPATCH8 GPBP1 GPBP1L1 GPC2 GPCPD1 GPD1 GPD1L GPD2 GPER1 GPHN GPHRB GPI GPLD1 GPM6A GPM6B
GPN1 GPN2 GPN3 GPNMB GPR101 GPR107 GPR108 GPR132 GPR135 GPR137 GPR137B GPR137C GPR141 GPR143 GPR146 GPR15 GPR157 GPR15LG GPR160 GPR17 GPR174 GPR176 GPR176-DT GPR18 GPR180
GPR19 GPR3 GPR35 GPR55 GPR6 GPR63 GPR68 GPR78 GPR79P GPR84 GPRC5A GPRC5C GPRC5D-AS1 GPS2 GPSM1 GPSM3 GPT2 GPX1 GPX3 GPX4 GPX7 GRAMD1A GRAMD1B GRAMD1C GRAMD2B
GRAMD4 GRAP2 GRASLND GRB2 GRB7 GRHL1 GRHL3 GRHPR GRID2IP GRIFIN GRIK1-AS3 GRIN2A GRIN2C GRIN3B GRINA GRK2 GRK3 GRK3-AS1 GRK4 GRK5 GRK6 GRM4 GRM8 GRN GRPEL1
GRSF1 GRWD1 GS1-24F4.2 GSAP GSDMA GSDMB GSDMD GSDME GSE1 GSE1-AS1 GSG1L2 GSK3A GSK3B GSK3B-DT GSN GSPT1 GSR GSS GSTA4 GSTCD GSTK1 GSTM1 GSTM2 GSTM4 GSTO1
GSTO2 GSTP1 GSTT4 GTF2A1 GTF2A1-AS1 GTF2A2 GTF2B GTF2E1 GTF2E2 GTF2F1 GTF2F2 GTF2H1 GTF2H3 GTF2H4 GTF2H5 GTF2I GTF2IP12 GTF2IP3 GTF2IRD1P1 GTF2IRD2B GTF3A GTF3C1 GTF3C2 GTF3C2-AS2 GTF3C3
GTF3C4 GTF3C5 GTF3C6 GTPBP1 GTPBP2 GTPBP3 GTPBP4 GTPBP6 GTPBP8 GTSE1 GTSE1-DT GUCA1A GUCD1 GUCY1A1 GUCY1B1 GUCY2D GUF1 GUK1 GUSB GUSBP11 GUSBP2 GUSBP5 GVQW3 GXYLT1 GYG1
GYPC GYS1 GZF1 GZMK GZMM H1-1 H1-10 H1-2 H1-9P H2AC10P H2AC13 H2AC15 H2AC16 H2AC17 H2AC4 H2AC6 H2AC8 H2AX H2BC10 H2BC12 H2BC13 H2BC14 H2BC15 H2BC16P H2BC17
H2BC3 H2BC6 H2BC9 H3-3B H3C10 H3C12 H3C6 H3C7 H3C8 H3C9P H3P11 H3P25 H3P3 H3P33 H3P42 H4C1 H4C12 H4C13 H4C16 H4C2 H4C3 H4C4 H4C5 H4C8 H6PD
HAAO HABP4 HACD1 HACD2 HACD3 HACD4 HACE1 HACL1 HACL2 HADH HAGHL HAMP HAPSTR1 HAR1B HARBI1 HARS1 HARS2 HAS3 HASPIN HAUS1 HAUS2 HAUS3 HAUS4 HAUS5-DT HAUS6
HAUS7 HAUS8 HAVCR2 HAX1 HBP1 HBS1L HBZ HCAR2 HCAR3 HCCS-DT HCFC1 HCFC1-AS1 HCFC1R1 HCFC2 HCG18 HCG20 HCG22 HCG25 HCG27 HCG4P8 HCK HCN2 HCN3 HCP5 HCRTR1
HCST HDAC1 HDAC10 HDAC11 HDAC2 HDAC4 HDAC4-AS1 HDAC5 HDAC6 HDAC7 HDAC9 HDDC2 HDGF HDGFL2 HDGFL3 HDHD5 HDHD5-AS1 HDIP1 HDLBP HEATR1 HEATR5B HEATR6 HEBP2 HECA HECTD1
HECTD2 HECTD3 HECTD4 HECW1 HECW2 HEG1 HEIH HELQ HELZ HELZ2 HEMGN HEMK1 HEMK2 HENMT1 HEPH HERC1 HERC2P2 HERC3 HERC4 HERC5 HERC6 HERPUD1 HERPUD2 HERPUD2-AS1 HES1
HES2 HES3 HES4 HES5 HES6 HEXA HEXA-AS1 HEXB HEXD HEXIM1 HEXIM2 HEY1 HEY2 HEY2-AS1 HFE HGFAC HGH1 HGS HGSNAT HHAT HHATL HHEX HHIP HIBADH HIBCH
HIC1 HID1 HIF1A HIF1A-AS3 HIF1AN HIF3A HIGD2B HIKESHI HILPDA HILPDA-AS1 HINFP HINT1 HINT2 HIP1 HIP1R HIPK1 HIPK2 HIPK3 HIRA HIRIP3 HISLA HIST1H3C HIVEP1 HIVEP3 HJURP
HK1 HK3 HLA-A HLA-C HLA-DMA HLA-DMB HLA-DQA1 HLA-DQB1 HLA-DQB1-AS1 HLA-DRB1 HLA-DRB5 HLA-F HLA-F-AS1 HLA-L HLCS HLCS-AS1 HLTF HLX HLX-AS1 HM13 HM13-AS1 HMBOX1 HMCES HMG20A HMG20B
HMGA1 HMGA2 HMGB1 HMGB2 HMGB3 HMGB3P22 HMGB3P27 HMGCL HMGCR HMGCS1 HMGN1 HMGN3 HMGN4 HMGN5 HMGXB3 HMGXB4 HMHB1 HMMR HMOX1 HMOX2 HMSD HMX2 HMX3 HNF4G HNRNPA0
HNRNPA1 HNRNPA1L2 HNRNPA1P49 HNRNPA2B1 HNRNPA3 HNRNPA3P16 HNRNPAB HNRNPC HNRNPCP9 HNRNPDL HNRNPF HNRNPH1 HNRNPH3 HNRNPK HNRNPL HNRNPM HNRNPR HNRNPU HNRNPUL1 HNRNPUL2 HNRNPUL2-BSCL2 HOMER2 HOMER3 HOMEZ HOOK1
HOOK2 HOPX HORMAD2 HOTAIRM1 HOXA1 HOXA10 HOXA4 HOXA6 HOXB3 HOXB6 HOXC13 HOXC4 HOXD11 HOXD3 HP1BP3 HPCA HPCAL1 HPF1 HPN HPS1 HPS3 HPS4 HPS6 HR HRAS
HRC HRK HS1BP3 HS3ST1 HS3ST3A1 HSBP1L1 HSCB HSD11B1 HSD11B1-AS1 HSD11B1L HSD11B2 HSD17B1 HSD17B1-AS1 HSD17B12 HSD17B14 HSD17B6 HSD17B7P2 HSD52 HSDL2 HSF1 HSF2BP HSF4 HSFY1P1 HSFY3P HSH2D
HSP90AA1 HSP90AB1 HSP90B1 HSPA12A HSPA14 HSPA1B HSPA2 HSPA2-AS1 HSPA4L HSPA6 HSPA8 HSPA9 HSPB1 HSPB6 HSPB9 HSPBAP1 HSPBP1 HSPD1 HSPD1P14 HSPE1 HSPE1-MOB4 HSPH1 HTATIP2 HTATSF1 HTD2
HTR3A HTR5A HTRA2 HTT HUS1 HUWE1 HVCN1 HYAL2 HYAL3 HYCC2 HYLS1 HYMAI HYOU1 HYPK IAH1 IARS1 IARS2 IBA57-DT IBTK ICA1L ICAM1 ICAM2 ICAM3 ICAM4 ICAM4-AS1
ICAM5 ICE1 ICE2 ICMT ICMT-DT ID1 ID2 ID2-AS1 ID3 IDE IDH1 IDH1-AS1 IDH2 IDH3A IDH3B IDI1 IDI2-AS1 IDNK IDO1 IDS IDUA IER2 IER3 IFFO2 IFI16
IFI27L1 IFI30 IFI35 IFI44 IFI6 IFIH1 IFIT3 IFITM1 IFITM10 IFNAR1 IFNAR2 IFNAR2-IL10RB IFNG IFNG-AS1 IFNGR1 IFNLR1 IFRD1 IFRD2 IFT122 IFT140 IFT172 IFT20 IFT22 IFT25 IFT27
IFT38 IFT52 IFT56 IFT70A IFT70B IFT74 IFT74-AS1 IFT88 IGBP1 IGDCC4 IGF1 IGF1R IGF2BP2 IGF2BP3 IGF2R IGFLR1 IGFN1 IGHD2-8 IGHD3-10 IGHD3-9 IGHD6-6 IGHJ3P IGHJ6 IGHM IGHMBP2
IGHV1-2 IGHV1-69 IGHV1-69D IGHV2-26 IGHV2-70 IGHV3-21 IGHV3-23 IGHV3-32 IGHV3-33 IGHV3-50 IGHV3-53 IGHV3-63 IGHV3-66 IGHV5-78 IGHV6-1 IGHV7-81 IGHVIII-13-1 IGKC IGKV1-39 IGKV1D-39 IGKV1D-8 IGKV2-10 IGKV2-18 IGKV2-24 IGKV2-28
IGKV2-29 IGKV2-30 IGKV2D-18 IGKV2D-24 IGKV2D-29 IGKV2D-30 IGKV2D-40 IGKV3-20 IGKV4-1 IGLC4 IGLJ5 IGLL1 IGLL5 IGLV1-36 IGLV1-40 IGLV1-41 IGLV1-44 IGLV1-47 IGLV1-51 IGLV11-55 IGLV2-23 IGLV3-10 IGLV3-12 IGLV3-22 IGLV3-25
IGLV3-27 IGLV3-6 IGLV3-9 IGLV4-3 IGLV4-60 IGLV4-69 IGLV5-45 IGLV5-48 IGLV6-57 IGLV7-43 IGLV7-46 IGLV8-61 IGLV9-49 IGLVI-68 IGLVI-70 IGLVIV-65 IGLVV-66 IGLVVII-41-1 IGSF11 IGSF3 IGSF8 IGSF9 IGSF9B IK IKBIP
IKBKB IKBKB-DT IKBKE IKBKG IKZF1 IKZF2 IKZF3 IKZF5 IL10RA IL10RB IL11 IL11RA IL12A IL12A-AS1 IL12RB1 IL12RB2 IL13 IL15 IL15RA IL16 IL17RD IL18BP IL18R1 IL19 IL1R1
IL1R2 IL1RAP IL20 IL21R IL23A IL23R IL27 IL27RA IL2RB IL2RG IL32 IL3RA IL40 IL4I1 IL4R IL5 IL5RA IL6 IL6R IL6R-AS1 IL6ST IL6ST-DT IL7 IL7R ILDR1
ILDR2 ILF2 ILF3 ILF3-DT ILK ILKAP ILRUN ILRUN-AS1 IMMP1L IMMT IMP3 IMPA1 IMPA2 IMPDH1 IMPDH2 INAFM1 INAVA INCA1 INCENP INF2 ING1 ING2 ING2-DT ING5 INGX
INHBA INHBE INIP INKA2 INKA2-AS1 INO80B INO80B-WBP1 INO80C INO80D INO80E INPP1 INPP4A INPP4B INPP5B INPP5D INPP5E INPP5F INPP5J INPPL1 INS-IGF2 INSC INSIG1 INSIG1-DT INSIG2 INSR
INTS1 INTS10 INTS11 INTS12 INTS13 INTS14 INTS15 INTS2 INTS3 INTS4 INTS5 INTS6 INTS6-AS1 INTS6L INTS6L-AS1 INTS7 INTS8 INTS9 INTU INVS IP6K1 IPCEF1 IPMK IPO11 IPO13
IPO4 IPO5 IPO8 IPO9 IPO9-AS1 IQCC IQCE IQCF2 IQCH IQCH-AS1 IQCJ IQCK IQCK-AS1 IQCN IQGAP2 IQSEC1 IQSEC3P2 IQUB IRAG2 IRAK1 IRAK2 IRAK3 IRF1 IRF2 IRF2-DT
IRF2BP1 IRF2BP2 IRF2BPL IRF3 IRF4 IRF5 IRF7 IRF8 IRF9 IRGM IRGQ IRS2 IRX5 ISCA1 ISCA2 ISCU ISG15 ISG20 ISG20L2 ISL2 ISLR2 ISM2 ISOC1 IST1 ISY1
ISY1-RAB43 ISYNA1 ITCH ITFG1 ITFG2 ITFG2-AS1 ITGA1 ITGA2 ITGA2B ITGA3 ITGA4 ITGA5 ITGA7 ITGAD ITGAE ITGAL ITGAM ITGAX ITGB1 ITGB1-DT ITGB1BP1 ITGB2 ITGB2-AS1 ITGB3 ITGB3BP
ITGB4 ITGB5 ITGB6 ITGB7 ITGB8 ITIH1 ITIH3 ITIH4 ITK ITM2A ITM2B ITM2BP1 ITM2C ITPK1 ITPKA ITPKB ITPKB-IT1 ITPKC ITPR1 ITPR1-DT ITPR2 ITPR3 ITPRID2 ITPRIP ITPRIPL1
ITPRIPL2 ITSN2 IVD IVL IVNS1ABP IWS1 IZUMO1 IZUMO4 JADE1 JADE2 JAG1 JAG2 JAK1 JAK2 JAK3 JAKMIP1 JAKMIP1-DT JAM2 JAML JARID2 JARID2-AS1 JCHAIN JDP2 JKAMP JMJD1C
JMJD6 JMJD7 JMJD7-PLA2G4B JMJD8 JMY JOSD2 JPH1 JPH2 JPH4 JPT2 JPX JRK JRKL JSRP1 JTB JTB-DT JUN JUNB JUND JUP KALRN KANK1 KANK2 KANK3 KANSL1
KANSL1-AS1 KANSL1L KANSL2 KANSL3 KARS1 KAT14 KAT2A KAT2B KAT5 KAT6A KAT6B KAT7 KAT8 KATNAL1 KATNAL2 KATNB1 KATNBL1 KATNIP KAZALD1 KAZALD1-DT KAZN KBTBD11-OT1 KBTBD2 KBTBD4 KBTBD7
KBTBD8 KC877392.1 KCMF1 KCNA2 KCNA5 KCNA6 KCNA6-AS1 KCNAB1 KCNAB2 KCNB1 KCNB2 KCNC1 KCNC3 KCNC4 KCNC4-DT KCNE3 KCNG1 KCNG3 KCNG4 KCNH1 KCNH2 KCNH3 KCNH4 KCNIP1-OT1 KCNIP2
KCNIP2-AS1 KCNJ11 KCNJ2 KCNJ5-AS1 KCNK12 KCNK13 KCNK3 KCNK4 KCNK5 KCNK6 KCNK7 KCNK9 KCNMB1 KCNMB2 KCNMB3 KCNMB4 KCNN1 KCNN3 KCNN4 KCNQ1 KCNQ1OT1 KCNQ2 KCNQ4 KCNQ5 KCNT1
KCP KCTD1 KCTD10 KCTD11 KCTD12 KCTD13 KCTD14 KCTD16 KCTD17 KCTD18 KCTD2 KCTD20 KCTD21-AS1 KCTD5 KCTD7 KCTD9 KDELR1 KDELR2 KDELR3 KDM1A KDM1B KDM2A KDM2B KDM3A KDM4A
KDM4B KDM4C KDM4F KDM5A KDM5B KDM5C KDM6A KDM6B KDM7A KDM7A-DT KDM8 KDR KDSR KEAP1 KGD4 KHDC1 KHDC1-AS1 KHDC4 KHDRBS1 KHDRBS2 KHDRBS3 KHK KHNYN KHSRP KIAA0040
KIAA0232 KIAA0319 KIAA0319L KIAA0513 KIAA0586 KIAA0753 KIAA0930 KIAA1143 KIAA1191 KIAA1217 KIAA1328 KIAA1549 KIAA1586 KIAA1614 KIAA1671 KIAA1755 KIAA2012 KIF13A KIF13B KIF15 KIF18A KIF18B KIF19 KIF1A KIF1B
KIF1C KIF20B KIF21A KIF21B KIF22 KIF23-AS1 KIF26A KIF26B KIF2C KIF3A KIF3B KIF3C KIF4A KIF5A KIF9 KIFAP3 KIFC2 KIFC3 KIN KIR3DX1 KIRREL1 KISS1R KIZ KL KLC1
KLC2 KLC3 KLF10 KLF13 KLF15 KLF16 KLF2 KLF2-DT KLF2P2 KLF3 KLF4P1 KLF5 KLF6 KLF7 KLHDC1 KLHDC10 KLHDC2 KLHDC3 KLHDC4 KLHDC8A KLHDC8B KLHDC9 KLHL20 KLHL21 KLHL22
KLHL24 KLHL25 KLHL26 KLHL27 KLHL28 KLHL29 KLHL3 KLHL32 KLHL33 KLHL35 KLHL42 KLHL6 KLHL7 KLHL9 KLK1 KLK2 KLKP1 KLLN KLRD1 KLRG1 KLRK1 KLRK1-AS1 KMT2A KMT2C KMT2D
KMT2E KMT5A KMT5B KMT5C KNDC1 KNOP1 KPNA1 KPNA2 KPNA3 KPNA5 KPNB1 KPNB1-DT KRABD2 KRABD3 KRABD4 KRAS KRCC1 KREMEN2 KRI1 KRIT1 KRR1 KRT17 KRT18 KRT2 KRT40
KRT42P KRT7 KRT73 KRT8 KRT80 KRT85 KRT86 KRT8P12 KRTAP12-5P KRTAP4-5 KRTAP5-14P KRTAP5-AS1 KRTCAP2 KRTDAP KSR1 KTN1 KTN1-AS1 KYAT1 KYNU L2HGDH L34079.2 L3HYPDH L3MBTL1 L3MBTL3 L3MBTL4
LACC1 LACTB LACTB2-AS1 LAD1 LAG3 LAGE3 LAIR1 LAMA2 LAMA3 LAMA5 LAMA5-AS1 LAMB2 LAMB3 LAMB4 LAMC1 LAMP1 LAMP3 LAMTOR2 LAMTOR3 LAMTOR5 LAMTOR5-AS1 LANCL1 LANCL2 LAP3 LAPTM4A
LAPTM5 LARGE-AS1 LARGE1 LARGE1-AS1 LARGE2 LARP1 LARP1B LARP4B LARP7 LARS1 LAS1L LASP1 LAT LAT2 LATS1 LAX1 LAYN LBH LBR LBX1-AS1 LBX2 LCA5 LCA5L LCDR LCE1B
LCE3A LCK LCMT1 LCMT1-AS1 LCN10 LCN12 LCN15 LCN6 LCN8 LCORL LCP2 LCT-AS1 LDAF1 LDAH LDB1 LDC1P LDHA LDHAL6B LDHB LDLR LDLRAD4 LDLRAP1 LEF1 LEF1-AS1 LEFTY1
LEMD2 LENEP LENG8 LENG8-AS1 LENG9 LEPR LEPROT LEPROTL1 LERFS LETM1 LETM2 LETMD1 LETR1 LFNG LGALS1 LGALS2 LGALS3 LGALS3BP LGALS8 LGALS8-AS1 LGALS9 LGALS9C LGALSL LGI4 LGMN
LGR6 LHB LHCGR LHFPL1 LHFPL2 LHFPL5 LHFPL6 LHPP LHX2 LHX4 LIAS LIAT1 LIG1 LIG3 LIG4 LILRA1 LILRA2 LILRA4 LILRB1 LILRB4 LILRP2 LIMA1 LIMCH1 LIMD1 LIMD2
LIME1 LIMK1 LIMK2 LIMS1 LIMS2 LIN37 LIN52 LIN54 LIN7B LINC-PINT LINC00158 LINC00163 LINC00184 LINC00208 LINC00237 LINC00240 LINC00303 LINC00309 LINC00327 LINC00336 LINC00426 LINC00454 LINC00463 LINC00467 LINC00471
LINC00494 LINC00506 LINC00520 LINC00539 LINC00589 LINC00609 LINC00629 LINC00635 LINC00652 LINC00662 LINC00678 LINC00850 LINC00853 LINC00868 LINC00877 LINC00881 LINC00886 LINC00908 LINC00910 LINC00926 LINC00933 LINC00937 LINC00941 LINC00957 LINC00964
LINC00972 LINC00973 LINC01003 LINC01010 LINC01011 LINC01013 LINC01053 LINC01087 LINC01091 LINC01104 LINC01126 LINC01132 LINC01134 LINC01144 LINC01145 LINC01152 LINC01159 LINC01215 LINC01227 LINC01255 LINC01259 LINC01260 LINC01262 LINC01275 LINC01291
LINC01298 LINC01317 LINC01342 LINC01348 LINC01353 LINC01359 LINC01366 LINC01409 LINC01426 LINC01431 LINC01443 LINC01447 LINC01460 LINC01465 LINC01480 LINC01484 LINC01485 LINC01503 LINC01506 LINC01523 LINC01531 LINC01535 LINC01547 LINC01562 LINC01569
LINC01585 LINC01605 LINC01607 LINC01619 LINC01627 LINC01629 LINC01679 LINC01686 LINC01703 LINC01711 LINC01732 LINC01762 LINC01767 LINC01770 LINC01775 LINC01778 LINC01779 LINC01800 LINC01806 LINC01844 LINC01852 LINC01893 LINC01962 LINC01970 LINC01978
LINC01980 LINC01993 LINC01998 LINC02003 LINC02014 LINC02018 LINC02026 LINC02028 LINC02029 LINC02052 LINC02090 LINC02099 LINC02105 LINC02112 LINC02130 LINC02139 LINC02154 LINC02166 LINC02174 LINC02175 LINC02200 LINC02202 LINC02205 LINC02227 LINC02236
LINC02274 LINC02276 LINC02280 LINC02288 LINC02289 LINC02292 LINC02323 LINC02324 LINC02352 LINC02356 LINC02361 LINC02366 LINC02389 LINC02391 LINC02392 LINC02396 LINC02412 LINC02425 LINC02453 LINC02481 LINC02482 LINC02532 LINC02541 LINC02569 LINC02579
LINC02593 LINC02608 LINC02611 LINC02613 LINC02614 LINC02615 LINC02623 LINC02642 LINC02644 LINC02688 LINC02709 LINC02722 LINC02723 LINC02724 LINC02739 LINC02743 LINC02762 LINC02777 LINC02798 LINC02817 LINC02846 LINC02851 LINC02863 LINC02870 LINC02889
LINC02898 LINC02901 LINC02908 LINC02909 LINC02920 LINC02957 LINC02980 LINC02985 LINC02987 LINC03009 LINC03013 LINC03014 LINC03015 LINC03016 LINC03034 LINC03040 LINC03052 LINC03053 LINC03062 LINC03065 LINC03100 LINC03110 LINC03126 LINC03133 LINC03143
LINC03146 LINC03227 LINC03234 LINC03235 LINS1 LIPA LIPC LIPE LIPH LIPT1 LIPT2 LIPT2-AS1 LITAF LITATS1 LIX1L LLGL1 LLGL2 LLPH LLPH-DT LMAN1 LMAN1L LMAN2 LMAN2L LMBR1 LMBR1L
LMBRD1 LMCD1 LMF1 LMF1-AS1 LMF2 LMLN LMNA LMNB1 LMNB1-DT LMO2 LMO3 LMO4 LMTK1 LMTK3 LNCATV LNCOC1 LNP1 LNPEP LNPK LNX1 LNX2 LOC100128059 LOC100128093 LOC100128655 LOC100129589
LOC100129949 LOC100130357 LOC100130548 LOC100130612 LOC100130731 LOC100131041 LOC100287290 LOC100288637 LOC100289230 LOC100289479 LOC100420321 LOC100420466 LOC100421465 LOC100422399 LOC100505942 LOC100506271 LOC100506444 LOC100507250 LOC100652758 LOC100996437 LOC100996660 LOC101926907 LOC101927093 LOC101927143 LOC101927253
LOC101927259 LOC101927344 LOC101927377 LOC101927413 LOC101927557 LOC101927588 LOC101927609 LOC101927687 LOC101927702 LOC101927708 LOC101927793 LOC101927839 LOC101927993 LOC101928008 LOC101928053 LOC101928389 LOC101928796 LOC101928881 LOC101928893 LOC101929270 LOC101929408 LOC101929536 LOC101929566 LOC101929698 LOC102546299
LOC102723324 LOC102723566 LOC102723701 LOC102724023 LOC102724323 LOC105274304 LOC105369147 LOC105369167 LOC105369728 LOC105369736 LOC105370061 LOC105370103 LOC105370460 LOC105370532 LOC105370670 LOC105370777 LOC105370792 LOC105370887 LOC105370906 LOC105370969 LOC105371062 LOC105371240 LOC105371279 LOC105371430 LOC105371574
LOC105371712 LOC105371734 LOC105371757 LOC105371773 LOC105371899 LOC105371956 LOC105372165 LOC105372253 LOC105372295 LOC105372430 LOC105372480 LOC105372558 LOC105372725 LOC105373496 LOC105373876 LOC105373888 LOC105374308 LOC105374768 LOC105374796 LOC105374971 LOC105375344 LOC105375743 LOC105375861 LOC105375903 LOC105375924
LOC105376060 LOC105376314 LOC105376892 LOC105377043 LOC105377134 LOC105378333 LOC105378482 LOC105379327 LOC105379350 LOC107984574 LOC107984643 LOC107984948 LOC107985020 LOC107986277 LOC107986837 LOC112268198 LOC115308161 LOC122526780 LOC124900193 LOC124900212 LOC124900217 LOC124900275 LOC124900285 LOC124900321 LOC124900352
